MP_ABSENT_SOMITES
Mus musculus, MSigDB 2026.2.Mm, Mammalian Phenotype Ontology

absence of mesodermal clusters that are arranged segmentally along the anterior posterior axis of an embryo

Exact source: MP:0006386

Members (37):
Chrd T Kat2a Mdm4 Lefty2 Palb2 Scx Map4k4 Hsd17b12 Dctn1 Qki Dnmt1 Ptk2 Mesp2 Prkci Ddx11 Gcsh Plk4 Tcf7l1 Daxx Dhx30 Pdpk1 Elof1 Epb41l5 Mthfd1
Fn1 Fgf8 Amn Mesp1 Nodal Afdn Cubn Poglut1 Fgfr1 Rbm3 Cripto Rac1
